Organism: Danio rerio
Source: Gene Ontology annotations
Aspect: biological process
Evidence codes: ISS sequence or structural similarity

Genes annotated directly (1):
- fgf1a (fibroblast growth factor 1a): involved in, ISS

Further genes annotated to more specific terms (4):
- gdnfa (glial cell derived neurotrophic factor a)
- kif26ba (kinesin family member 26Ba)
- lhx1a (LIM homeobox 1a)
- tcf21 (transcription factor 21)

GO term: mesonephric epithelium development
The process whose specific outcome is the progression of an epithelium in the mesonephros over time, from its formation to the mature structure. An epithelium is a tissue that covers the internal or external surfaces of an anatomical structure.
Identifier: GO:0072163
Parent terms: is a kidney epithelium development; part of mesonephros development
Child terms with annotated genes: mesonephric tubule development (5)
